positive regulation of pyroptotic inflammatory response
Canis lupus familiaris, Gene Ontology annotations

Any process that increases the frequency, rate or extent of a pyroptotic inflammatory response.

Identifier: GO:0140639
Parent terms: is a positive regulation of inflammatory response
Regulates: positively regulates pyroptotic inflammatory response
Aspect: biological process
Evidence codes: IEA electronic annotation; ISS sequence or structural similarity

Genes annotated directly (1):
- ZDHHC5 (zDHHC palmitoyltransferase 5): involved in, ISS; IEA

Genes annotated directly: involved in, IEA (4):
- CASP3 (caspase 3)
- GBP1 (guanylate binding protein 1)
- TRAF2 (TNF receptor associated factor 2)
- ZDHHC9 (zinc finger DHHC-type palmitoyltransferase 9)
